Organism: Danio rerio
Source: Gene Ontology annotations
Aspect: biological process
Evidence codes: IEA electronic annotation

Genes annotated directly (2):
- ptena (phosphatase and tensin homolog A): involved in, IEA
- ptenb (phosphatase and tensin homolog B): involved in, IEA

Further genes annotated to more specific terms (107):
gsna, fbxo43, ankrd13d, ctps1a, lmod2a, camsap2a, scaf4a, kank1b, bicdl1, prdm14, camsap3, tmod1, sptbn1, ssh2b, si:ch211-247j9.1, terf2, add2, rubcn, oma1, sfpq, lmod2b, abhd8b, phf23b, apc2, acd,
tmod2, sptbn2, tncb, trip13, ttk, phf2, lmod1a, spdl1, sycp1, vat1, minar1, bub1bb, znf207b, rhpn2, kank1a, twf2b, sptb, ssh1b, epha4b, ssh2a, hip1ra, clstn3, smcr8b, tmem182a, ankrd13a,
fbxo5, phf23a, hormad1, phf8, scin, camsap1b, zdhhc12a, si:ch211-266i6.3, lmod1b, bub1, zwilch, znf207a, ccnf, si:ch211-203d1.3, ankrd13b, epha4a, cracd, tex14, nme6, kntc1, rtel1, im:7139070, slit3, angptl3, cisha,
scinlb, tmem39a, kank2, apc, vill, flii, abhd8a, ssh1a, zdhhc12b, bcl11ab, kank4, scaf4b, saxo6, aida, inpp5jb, unc119a1, kat2b, arhgap24, add3b, tbcd, bub1ba, capzb, lmod3, fignl2, dip2ba,
arpin, hip1rb, add1, clasp1a, mpv17l, mtfp1, cptp

GO term: negative regulation of cellular component organization
Any process that stops, prevents, or reduces the frequency, rate or extent of a process involved in the formation, arrangement of constituent parts, or disassembly of cell structures, including the plasma membrane and any external encapsulating structures such as the cell wall and cell envelope.
Identifier: GO:0051129
Synonyms: down regulation of cell organization; down-regulation of cell organization; downregulation of cell organization
Parent terms: is a negative regulation of cellular process; is a regulation of cellular component organization
Regulates: negatively regulates cellular component organization
Child terms with annotated genes: negative regulation of organelle organization (74); negative regulation of very-low-density lipoprotein particle remodeling (1); negative regulation of protein-containing complex assembly (40); negative regulation of cell projection organization (12); negative regulation of syncytium formation by plasma membrane fusion (1); negative regulation of protein-containing complex disassembly (34); negative regulation of endocytosis (5); negative regulation of cell junction assembly (1); negative regulation of supramolecular fiber organization (44); negative regulation of t-circle formation (1); negative regulation of chromatin organization (3); negative regulation of synapse organization (1); negative regulation of barbed-end actin filament capping (1)
